Cell type: Cancer-associated fibroblast, Nasopharynx, Nasopharyngeal Cancer
Species: Homo sapiens
Database: CellMarker 2.0
Papers: Single-cell transcriptomics reveals regulators underlying immune cell diversity and immune subtypes associated with prognosis in nasopharyngeal carcinoma. Cell research 2020 (PMID 32686767)
Tissue: Nasopharynx
Condition: Nasopharyngeal Cancer

Marker genes (3):
- COL1A1 (collagen type I alpha 1 chain): experiment (PMID 32686767)
- COL3A1 (collagen type III alpha 1 chain): experiment (PMID 32686767)
- DCN (decorin): experiment (PMID 32686767)
